Organism: Canis lupus familiaris
Source: Gene Ontology annotations
Aspect: biological process
Evidence codes: IEA electronic annotation

Genes annotated directly (1):
- FOXJ1 (forkhead box J1): involved in, IEA

GO term: glomerular parietal epithelial cell development
The process whose specific outcome is the progression of a glomerular parietal epithelial cell over time, from its formation to the mature structure. Glomerular parietal epithelial cells are specialized epithelial cells that form tight junctions as a barrier to protein transport.
Identifier: GO:0072016
Synonyms: Bowman's capsule development
Parent terms: is a glomerular epithelial cell development; is a animal gross anatomical part developmental process; part of glomerular parietal epithelial cell differentiation
